GO term: myeloid cell differentiation
Species: Mus musculus
Database: Gene Ontology annotations
Description: The process in which a relatively unspecialized myeloid precursor cell acquires the specialized features of any cell of the myeloid leukocyte, megakaryocyte, thrombocyte, or erythrocyte lineages.
Identifier: GO:0030099
Parent terms: is a cell differentiation; part of hemopoiesis
Child terms with annotated genes: myeloid leukocyte differentiation (182); thrombocyte differentiation (1); erythrocyte differentiation (131); megakaryocyte differentiation (34); platelet formation (22); myeloid cell development (95)
Aspect: biological process
Further genes annotated only to more specific terms: 316
Evidence codes: IBA biological aspect of ancestor; IDA direct assay; IEA electronic annotation; IEP expression pattern; IGI genetic interaction; IMP mutant phenotype; ISO sequence orthology; ISS sequence or structural similarity; TAS traceable author statement

Genes annotated directly (33):
- Cbfb (core binding factor beta): acts upstream of or within, IMP (occurs in spleen) PMID:12434155
- Ccr1 (C-C motif chemokine receptor 1): acts upstream of or within, IMP PMID:9166425
- Cd101 (CD101 antigen): acts upstream of or within, IMP PMID:31199784
- Cdkn1c (cyclin dependent kinase inhibitor 1C): acts upstream of or within, IGI with L3mbtl3 PMID:15889154
- Cebpa (CCAAT/enhancer binding protein alpha): involved in, IDA PMID:15664994; IBA
- Cebpe (CCAAT/enhancer binding protein epsilon): involved in, IBA; IEA
- Clec5a (C-type lectin domain family 5, member a): acts upstream of or within, IGI with Csf3 PMID:24216483
- Csf2 (colony stimulating factor 2 (granulocyte-macrophage)): involved in, IBA
- Dab2 (disabled 2, mitogen-responsive phosphoprotein): involved in, IEP PMID:11823414
- Gata1 (GATA binding protein 1): acts upstream of or within, IMP (occurs in extraembryonic component; results in acquisition of features of erythroblast) PMID:8901585; IMP (occurs in extraembryonic component; results in acquisition of features of primitive red blood cell) PMID:9139715
- Hoxb7 (homeobox B7): acts upstream of or within, IMP PMID:1354076
- Irf8 (interferon regulatory factor 8): acts upstream of or within, IMP PMID:12393690 | involved in, IEA
- Jak2 (Janus kinase 2): acts upstream of or within, IMP (results in acquisition of features of proerythroblast) PMID:15354294
- Kat6a (K(lysine) acetyltransferase 6A): involved in, ISS; ISO
- Kat8 (K(lysine) acetyltransferase 8): involved in, IEA; ISO
- L3mbtl3 (L3MBTL3 histone methyl-lysine binding protein): acts upstream of or within, IGI with Cdkn1c PMID:15889154; IMP PMID:15889154
- Lipa (lipase A, lysosomal acid type): acts upstream of or within, IMP PMID:20348241; IMP PMID:24287405
- Mir146 (microRNA 146): acts upstream of or within, IGI with Tifab PMID:26458771
- Myb (Myb proto-oncogene, transcription factor): acts upstream of or within, IMP PMID:19360001
- Ncoa6 (nuclear receptor coactivator 6): involved in, ISS; ISO
- Pir (pirin): acts upstream of or within, IMP PMID:20010624 | involved in, IEA
- Plscr1 (phospholipid scramblase 1): acts upstream of or within, IMP PMID:15328404
- Pml (promyelocytic leukemia): acts upstream of or within, IMP PMID:9488655
- Prdx3 (peroxiredoxin 3): acts upstream of or within, IMP PMID:2210385
- Prkx (protein kinase, X-linked): involved in, ISS; IEA
- Runx1 (runt related transcription factor 1): involved in, ISO
- Stap1 (signal transducing adaptor family member 1): acts upstream of or within, TAS PMID:10679268
- Tal1 (T cell acute lymphocytic leukemia 1): acts upstream of or within, IMP (results in acquisition of features of erythroblast) PMID:12552125; IDA (results in acquisition of features of myeloid cell) PMID:14726394
- Tcirg1 (T cell, immune regulator 1, ATPase, H+ transporting, lysosomal V0 protein A3): acts upstream of or within, IMP PMID:15284856
- Tet2 (tet methylcytosine dioxygenase 2): involved in, IMP PMID:21057493; IBA; IEA; ISO
- Thpo (thrombopoietin): acts upstream of or within, IDA PMID:12393382
- Tifab (TRAF-interacting protein with forkhead-associated domain, family member B): acts upstream of or within, IGI with Mir146 PMID:26458771; IMP PMID:26458771
- Tirap (toll-interleukin 1 receptor (TIR) domain-containing adaptor protein): acts upstream of or within, IMP PMID:11526399

Genes annotated directly: involved in, IEA (4):
Irf4 Irf9 Nbeal2 Zfpm1
